Organism: Homo sapiens
Source: Enrichr library Cancer Cell Line Encyclopedia
Set type: genes highly expressed in a cancer cell line relative to other lines
Resource: https://portals.broadinstitute.org/ccle/home

Genes (307):
SCG3, ERI3, CARD18, ZNF397, PCDH17, ENY2, AK7, RUNDC3A, LOC285878, CDCA8, SST, LOC284276, GRM8, CRTAC1, KIF19, CDH7, HPCAL4, DTNA, SZT2, ATP6V1C2, CIRSR, SSX1, CCR10, DLL3, MFSD2A,
MARCHF11, CRISP2, RBM12B-AS1, ASXL3, AURKAIP1, CCR8, LOC100130700, SLC7A14, NAA11, RASL11B, PRR18, GUCY1B2, DPH2, GOLGA7B, SFRP5, PAK5, IL23A, RNF186, PCSK2, KCNK17, LOC100507265, CASP9, KDM4A, KCNF1, LOC100652972,
PHF20L1, GPC3, MUCL1, SYT17, HABP2, KLK12, DISP1, OR51E2, ST6GAL2, HFM1, PRAC1, SCN2A, SPEN-AS1, SCIN, RNF183, OPRK1, RRAGC, SIX6, CX3CR1, TET1, DYDC2, TNFRSF25, INSM1, CCDC24, ADAMTSL2,
PABPC5, CENPS, LRRC75A, ATP6V0B, LCT, CALCA, GPR173, MAEL, DPP10, DDC, SLCO1A2, NPFFR2, KCNE1, SNIP1, ST8SIA3, LOC100506405, LOC100506291, LOC100287437, CXCL13, ACAP3, NSG2, DIS3L2, PCDH8, FGF12, HEPACAM2,
LOC283914, MYCL, ASTN1, ZNF334, NELL1, SLC35E2A, TRIT1, AGO1, LOC441204, ERCC6L2-AS1, NPTX1, ESPN, ZMYM6, AGO3, ZNF750, CSNK1A1P1, LOC151121, DBH, GRP, LOC100507353, PCP4, ARHGEF19, CHST1, SLCO6A1, DLGAP3,
LRRC10B, EPHA10, CLIC6, NKX2-1, ADAMTS18, LOC100507372, NEB, ZNF396, TARDBP, CFAP418, NR0B2, SLC36A4, SYT4, LOC440173, TBX5, TCERG1L, CEL, KSR2, DNAJC10, ABCC8, CA6, NPAS4, ZNF407, ZDHHC15, HTR2B,
PLN, PTH2R, FBLN7, LOC441869, LZIC, AIRIM, NKAIN2, SALL3, PROX1, RBM46, CHD6, PRAC2, ZFP42, AVIL, MAGEA8, AKIRIN1, LZTS3, HS3ST2, BRDT, NDUFS5, FAM227B, MEP1B, LOC100507224, GNL2, SFTA3,
CBLN1, DBH-AS1, BHMT, SPMIP6, SDF4, PHF8, LUZP4, YRDC, HHATL, LRATD1, MEAF6, CLCNKB, C1QL1, EXOSC10, ADAM33, OPCML, RLN1, TCP10L, ADGRV1, CERS4, C1orf122, LINC02145, C1orf159, CBLN2, DEUP1,
ASCL1, CHGA, SYT7, B3GALT6, ARL9, LHFPL1, SMIM12, CACNA1B, DMC1, GADD45G, KIF26A, SCRN3, DRD1, ADPRS, NPC1L1, SAXO5, NAALADL1, HS3ST4, UBE2J2, KNOP1, PLEKHG4B, FAT3, MT1G, ATCAY, TMEM74,
LFNG, HCN4, EFHC1, MIAT, SCGN, GRIN2C, IGSF21, HAPLN1, LOC283481, CA10, NOL4, IP6K3, PCSK1, ENO1-AS1, SEC11C, MAGEA10, FAM3B, CCNL2, TRAPPC3, NNAT, CACNA2D2, CRB2, POU4F2, CALML3, LOC100507449,
MTF1, COQ7, KIF1A, OR51E1, ZNF713, HEYL, DCAF12L2, LRRIQ3, TBX10, SBK1, SFTPB, LOC100130557, MAF, DMAP1, CDKL2, ADARB2-AS1, LINC00242, RALYL, CELF4, LOC100506365, CIMAP3, CROCCP3, KCNH5, POU6F2, CACNA1A,
LHFPL5, LOC100505738, LOC389023, CECR2, MTOR, LOC100506659, TMEM67, MANEAL, CIROZ, GLT1D1, LOC728052, MDH1B, DOK6, PPIE, NEUROG3, TPTE, PRKRA, DCAF4L2, DNALI1, CDC42, MRPL20, PAX9, MACF1, UTP11, TMEM132D,
NUDCD1, LOC100506433, TMEM61, HOXD4, UBQLNL, SPMAP2, GRIN3A

Gene list: NCIH510 LUNG
